Organism: Homo sapiens
Source: Harmonizome dataset COMPARTMENTS Text-mining Protein Localization Evidence Scores
Set type: cellular component
Association: protein-cellular component associations from automated text-mining of biomedical literature
Measurement: association by text-mining

Genes (79):
- GOLGA4 (golgin A4)
- ARF1 (ARF GTPase 1)
- GRIP1 (glutamate receptor interacting protein 1)
- MYO18A (myosin XVIIIA)
- GOLPH3L (golgi phosphoprotein 3 like)
- PLEKHA3 (pleckstrin homology domain containing A3)
- TGOLN2 (trans-golgi network protein 2)
- GGA1 (golgi associated, gamma adaptin ear containing, ARF binding protein 1)
- SYS1 (SYS1 golgi trafficking protein)
- CALN1 (calneuron 1)
- ARF4 (ARF GTPase 4)
- CLSTN1 (calsyntenin 1)
- ARFIP1 (ARF interacting protein 1)
- RAB22A (RAB22A, member RAS oncogene family)
- PRKD2 (protein kinase D2)
- ATP7A (ATPase copper transporting alpha)
- ST6GAL2 (ST6 beta-galactoside alpha-2,6-sialyltransferase 2)
- SNAP91 (synaptosome associated protein 91)
- PRKD1 (protein kinase D1)
- RAB12 (RAB12, member RAS oncogene family)
- PGRMC1 (progesterone receptor membrane component 1)
- ARFIP2 (ARF interacting protein 2)
- CDKN2A (cyclin dependent kinase inhibitor 2A)
- SYNRG (synergin gamma)
- EHD3 (EH domain containing 3)
- SNX4 (sorting nexin 4)
- SNX6 (sorting nexin 6)
- GOLPH3 (golgi phosphoprotein 3)
- RGS19 (regulator of G protein signaling 19)
- ATP8A1 (ATPase phospholipid transporting 8A1)
- AP1M1 (adaptor related protein complex 1 subunit mu 1)
- CPD (carboxypeptidase D)
- ITCH (itchy E3 ubiquitin protein ligase)
- ARF5 (ARF GTPase 5)
- SERPINE2 (serpin family E member 2)
- GGA3 (golgi associated, gamma adaptin ear containing, ARF binding protein 3)
- GDI2 (GDP dissociation inhibitor 2)
- SNX9 (sorting nexin 9)
- MAN1B1 (mannosidase alpha class 1B member 1)
- ST6GAL1 (ST6 beta-galactoside alpha-2,6-sialyltransferase 1)
- EPS15 (epidermal growth factor receptor pathway substrate 15)
- CYB5R3 (cytochrome b5 reductase 3)
- CERT1 (ceramide transporter 1)
- GET3 (guided entry of tail-anchored proteins factor 3, ATPase)
- RAB10 (RAB10, member RAS oncogene family)
- CLINT1 (clathrin interactor 1)
- M6PR (mannose-6-phosphate receptor, cation dependent)
- MYO5B (myosin VB)
- MACF1 (microtubule actin crosslinking factor 1)
- ATP7B (ATPase copper transporting beta)
- MYH1 (myosin heavy chain 1)
- CLTC (clathrin heavy chain)
- ARF6 (ARF GTPase 6)
- DST (dystonin)
- RANBP1 (RAN binding protein 1)
- SNX1 (sorting nexin 1)
- FGD1 (FYVE, RhoGEF and PH domain containing 1)
- FURIN (furin, paired basic amino acid cleaving enzyme)
- RGPD3 (RANBP2 like and GRIP domain containing 3)
- STX6 (syntaxin 6)
- MPIG6B (megakaryocyte and platelet inhibitory receptor G6b)
- RPS6KA1 (ribosomal protein S6 kinase A1)
- CFL1 (cofilin 1)
- CTSD (cathepsin D)
- NEXN (nexilin F-actin binding protein)
- PPP4C (protein phosphatase 4 catalytic subunit)
- DCTN1 (dynactin subunit 1)
- ATP2C1 (ATPase secretory pathway Ca2+ transporting 1)
- NAPA (NSF attachment protein alpha)
- RANBP2 (RAN binding protein 2)
- COA8 (cytochrome c oxidase assembly factor 8)
- NCSTN (nicastrin)
- MMP10 (matrix metallopeptidase 10)
- HGS (hepatocyte growth factor-regulated tyrosine kinase substrate)
- RAB8A (RAB8A, member RAS oncogene family)
- CHGA (chromogranin A)
- LMAN1 (lectin, mannose binding 1)
- RHO (rhodopsin)
- RAB31 (RAB31, member RAS oncogene family)

Gene set: trans-golgi network membrane
The lipid bilayer surrounding any of the compartments that make up the trans-Golgi network. (Gene Ontology, GO_0032588)
